Organism: Homo sapiens
Source: Enrichr library lncHUB lncRNA Co-Expression
Set type: genes whose expression correlates most with the named gene across public RNA-seq samples
Resource: https://amp.pharm.mssm.edu/lnchub/

Genes (100):
- ADAT2 (adenosine deaminase tRNA specific 2)
- ANK1 (ankyrin 1)
- ARHGEF1 (Rho guanine nucleotide exchange factor 1)
- ATF7IP2 (activating transcription factor 7 interacting protein 2)
- BLTP3A (bridge-like lipid transfer protein family member 3A)
- BOLL (boule RNA binding protein)
- BRWD3 (bromodomain and WD repeat domain containing 3)
- BTK (Bruton tyrosine kinase)
- C6orf163 (chromosome 6 open reading frame 163)
- CA1 (carbonic anhydrase 1)
- CARD8 (caspase recruitment domain family member 8)
- CCDC27 (coiled-coil domain containing 27)
- CD160 (CD160 molecule)
- CD226 (CD226 molecule)
- CD40LG (CD40 ligand)
- CD53 (CD53 molecule)
- CD69 (CD69 molecule)
- CNRIP1 (cannabinoid receptor interacting protein 1)
- CR1 (complement C3b/C4b receptor 1 (Knops blood group))
- DENND4A (DENN domain containing 4A)
- ESR2 (estrogen receptor 2)
- FAM117A (family with sequence similarity 117 member A)
- FAM124B (family with sequence similarity 124 member B)
- FAM229A (family with sequence similarity 229 member A)
- FCER1A (Fc epsilon receptor Ia)
- FCRL1 (Fc receptor like 1)
- FERMT3 (FERM domain containing kindlin 3)
- FLI1 (Fli-1 proto-oncogene, ETS transcription factor)
- GAB3 (GRB2 associated binding protein 3)
- GATA1 (GATA binding protein 1)
- GCM2 (GCM transcription factor 2)
- GFI1B (growth factor independent 1B transcriptional repressor)
- GP1BA (glycoprotein Ib platelet subunit alpha)
- HEATR5B (HEAT repeat containing 5B)
- HERC1 (HECT and RLD domain containing E3 ubiquitin protein ligase family member 1)
- HERC2 (HECT and RLD domain containing E3 ubiquitin protein ligase 2)
- HMBOX1 (homeobox containing 1)
- HYCC2 (hyccin PI4KA lipid kinase complex subunit 2)
- IKZF1 (IKAROS family zinc finger 1)
- IL16 (interleukin 16)
- IL18RAP (interleukin 18 receptor accessory protein)
- IL33R (interleukin 33 receptor)
- INO80D (INO80 complex subunit D)
- INTS6L (integrator complex subunit 6 like)
- IRAK3 (interleukin 1 receptor associated kinase 3)
- ITGA2B (integrin subunit alpha 2b)
- JAK3 (Janus kinase 3)
- KDM4E (lysine demethylase 4E)
- KDM5D (lysine demethylase 5D)
- KIAA1586 (KIAA1586)
- KLF1 (KLF transcription factor 1)
- LCP2 (lymphocyte cytosolic protein 2)
- LRTM3 (leucine rich repeat transmembrane protein 3)
- MAN2A2 (mannosidase alpha class 2A member 2)
- MCTP2 (multiple C2 and transmembrane domain containing 2)
- MDN1 (midasin AAA ATPase 1)
- MPIG6B (megakaryocyte and platelet inhibitory receptor G6b)
- MS4A4E (membrane spanning 4-domains A4E)
- MYB (MYB proto-oncogene, transcription factor)
- MYCT1 (MYC target 1)
- NLRC3 (NLR family CARD domain containing 3)
- OGT (O-linked N-acetylglucosamine (GlcNAc) transferase)
- OR11L1 (olfactory receptor family 11 subfamily L member 1)
- OR4D5 (olfactory receptor family 4 subfamily D member 5)
- OR8D4 (olfactory receptor family 8 subfamily D member 4)
- PARP15 (poly(ADP-ribose) polymerase family member 15)
- PEAR1 (platelet endothelial aggregation receptor 1)
- PIKFYVE (phosphoinositide kinase, FYVE-type zinc finger containing)
- PLA2G6 (phospholipase A2 group VI)
- POM121L2 (POM121 transmembrane nucleoporin like 2)
- PPIP5K2 (diphosphoinositol pentakisphosphate kinase 2)
- PTPN7 (protein tyrosine phosphatase non-receptor type 7)
- PTPRC (protein tyrosine phosphatase receptor type C)
- RASAL3 (RAS protein activator like 3)
- RASGRP2 (RAS guanyl releasing protein 2)
- RGS18 (regulator of G protein signaling 18)
- RHAG (Rh associated glycoprotein)
- RHD (Rh blood group D antigen)
- RYR3 (ryanodine receptor 3)
- S1PR4 (sphingosine-1-phosphate receptor 4)
- SLFN14 (schlafen family member 14)
- SPIN4 (spindlin family member 4)
- SREK1 (splicing regulatory glutamic acid and lysine rich protein 1)
- SRSF11 (serine and arginine rich splicing factor 11)
- STK4 (serine/threonine kinase 4)
- STXBP5 (syntaxin binding protein 5)
- TAF1 (TATA-box binding protein associated factor 1)
- TAGAP (T cell activation RhoGTPase activating protein)
- TAL1 (TAL bHLH transcription factor 1, erythroid differentiation factor)
- TESPA1 (thymocyte expressed, positive selection associated 1)
- TEX15 (testis expressed 15, meiosis and synapsis associated)
- TRAF3IP3 (TRAF3 interacting protein 3)
- TSSK3 (testis specific serine kinase 3)
- TXK (TXK tyrosine kinase)
- UBR4 (ubiquitin protein ligase E3 component n-recognin 4)
- USP15 (ubiquitin specific peptidase 15)
- WNK3 (WNK lysine deficient protein kinase 3)
- ZNF175 (zinc finger protein 175)
- ZNF331 (zinc finger protein 331)
- ZNF451 (zinc finger protein 451)

Gene set: CHRM3-AS2
